Organism: Homo sapiens
Source: Harmonizome dataset PFOCR Pathway Figure Associations 2023
Set type: pathway

Genes (8):
PC SAG NANOG SMO MDM2 IGL PTEN SOX2

Gene set: PMC2928685__F1
Schematic diagram of the interaction of HH signalling on p53 and Nanog (Pathway Figure Optical Character Recognition, )
Study: PMC2928685
Link: https://pfocr.wikipathways.org/figures/PMC2928685__F1.html
